Organism: Bos taurus
Source: Gene Ontology annotations
Aspect: biological process
Evidence codes: IEA electronic annotation

Genes annotated directly (1):
- MLC1 (modulator of VRAC current 1): involved in, IEA

Further genes annotated to more specific terms (5):
- EPO (erythropoietin)
- EFHD1 (EF-hand domain family member D1)
- LETM1 (leucine zipper and EF-hand containing transmembrane protein 1)
- PTGS2 (prostaglandin-endoperoxide synthase 2)
- MICU1 (mitochondrial calcium uptake 1)

GO term: regulation of response to osmotic stress
Any process that modulates the rate or extent of the response to osmotic stress.
Identifier: GO:0047484
Parent terms: is a regulation of response to stress
Regulates: regulates response to osmotic stress
Child terms with annotated genes: regulation of cellular response to osmotic stress (5); regulation of response to salt stress (3)
